Disease: developmental and epileptic encephalopathy 36
Species: Homo sapiens
Database: Alliance of Genome Resources disease annotations
Description: A developmental and epileptic encephalopathy characterized by X-linked dominant inheritance of infantile onset of seizures, delayed psychomotor development and in some patients dysmorphic features that has material basis in heterozygous mutation in the ALG13 gene on chromosome Xq23.
Identifier: DOID:0080470
Synonyms: ALG13-RELATED CONDITION; DEE36; early infantile epileptic encephalopathy 36; EIEE36
Parent terms: is a congenital disorder of glycosylation type I; is a early infantile epileptic encephalopathy; is a X-linked dominant disease; is a developmental and epileptic encephalopathy
Evidence codes: IAGP association of genotype and phenotype

Associated genes (1):
- ALG13 (ALG13 UDP-N-acetylglucosaminyltransferase subunit): implicated, IAGP
